GO term: mating
Species: Nakaseomyces glabratus CBS 138
Database: Gene Ontology annotations
Description: The pairwise union of individuals for the purpose of sexual reproduction, ultimately resulting in the formation of zygotes.
Identifier: GO:0007618
Parent terms: is a multi-organism reproductive process; part of sexual reproduction
Aspect: biological process
Evidence codes: IEA electronic annotation

Genes annotated directly (1):
- MFalpha: acts upstream of or within, IEA
